Curated Gene Ontology annotations of one organism
Evidence codes: ISS sequence or structural similarity

ATP hydrolysis activity (molecular function, GO:0016887)
- Q5WPU5 (Genome polyprotein): enables, ISS

extracellular region (cellular component, GO:0005576)
- Q5WPU5: located in, ISS

host cell cytoplasm (cellular component, GO:0030430)
- Q5WPU5: located in, ISS

host cell endoplasmic reticulum membrane (cellular component, GO:0044167)
- Q5WPU5: located in, ISS

host cell nucleus (cellular component, GO:0042025)
- Q5WPU5: located in, ISS

virion membrane (cellular component, GO:0055036)
- Q5WPU5: located in, ISS

Organism: Usutu virus
